Organism: Homo sapiens
Source: Harmonizome dataset TISSUES Text-mining Tissue Protein Expression Evidence Scores
Set type: tissue
Association: protein-tissue associations from automated text-mining of biomedical literature
Measurement: association by text-mining

Genes (49):
- MYO5C (myosin VC)
- RAB27B (RAB27B, member RAS oncogene family)
- PKD2L2 (polycystin 2 like 2, transient receptor potential cation channel)
- WDR13 (WD repeat domain 13)
- BLM (BLM RecQ like helicase)
- RAB3D (RAB3D, member RAS oncogene family)
- MYO5B (myosin VB)
- RAB11A (RAB11A, member RAS oncogene family)
- PRR4 (proline rich 4)
- SYCN (syncollin)
- PIGR (polymeric immunoglobulin receptor)
- AVIL (advillin)
- PKD2L1 (polycystin 2 like 1, transient receptor potential cation channel)
- ACIN1 (apoptotic chromatin condensation inducer 1)
- CTSB (cathepsin B)
- RAB5A (RAB5A, member RAS oncogene family)
- MUC16 (mucin 16, cell surface associated)
- CLCN3 (Cl-/H+ antiporter 3)
- HEXB (hexosaminidase subunit beta)
- KRT3 (keratin 3)
- DCTN1 (dynactin subunit 1)
- RAB27A (RAB27A, member RAS oncogene family)
- PKD2 (polycystin 2, transient receptor potential cation channel)
- VIL1 (villin 1)
- HLA-DRB1 (major histocompatibility complex, class II, DR beta 1)
- GOLPH3 (golgi phosphoprotein 3)
- IL1A (interleukin 1 alpha)
- VIP (vasoactive intestinal peptide)
- HEXA (hexosaminidase subunit alpha)
- MUC4 (mucin 4, cell surface associated)
- SLC25A16 (solute carrier family 25 member 16)
- TRPC1 (transient receptor potential cation channel subfamily C member 1)
- CD79A (CD79a molecule)
- AQP5 (aquaporin 5)
- ITGA6 (integrin subunit alpha 6)
- AQP3 (aquaporin 3 (Gill blood group))
- IL1B (interleukin 1 beta)
- ITGB1 (integrin subunit beta 1)
- PSMC6 (proteasome 26S subunit, ATPase 6)
- CTSS (cathepsin S)
- RARS1 (arginyl-tRNA synthetase 1)
- DNAH8 (dynein axonemal heavy chain 8)
- CD55 (CD55 molecule (Cromer blood group))
- KRT18 (keratin 18)
- FTL (ferritin light chain)
- FTH1 (ferritin heavy chain 1)
- RYR1 (ryanodine receptor 1)
- AR (androgen receptor)
- BMP7 (bone morphogenetic protein 7)

Gene list: lacrimal gland acinar cell
